Immunodeficiency-systemic inflammation-lymphoma predisposition syndrome
Homo sapiens, Orphanet rare diseases and associated genes

Identifier: ORPHA:695807
Parent terms: is a Rare immune disease with inflammatory bowel disease; is a Inherited cancer-predisposing lymphoproliferative syndrome; is a Autoinflammatory syndrome with immune deficiency; is a Mixed autoinflammatory and autoimmune syndrome; is a Immune dysregulation disease with immunodeficiency

Associated genes (1):
- SYK (spleen associated tyrosine kinase): disease-causing germline mutation(s) (gain of function), PMID:33782605
